# decreased susceptibility to infection induced morbidity/mortality

Organism: Mus musculus
Source: Mouse Genome Informatics, Mammalian Phenotype annotations of single-gene genotypes

reduced likelihood that an organism will display the expected moribund state caused by a pathogenic invasion or from components of or toxins produced by pathogens

Genes whose perturbation gives this phenotype (6):
- Siglech (sialic acid binding Ig-like lectin H): Siglech<tm1.1Ksat>/Siglech<tm1.1Ksat> PMID:22177923
- Thop1 (thimet oligopeptidase 1): Thop1<Gt(CSG163)Byg>/Thop1<Gt(CSG163)Byg> PMID:31431000
- Rhbdf2 (rhomboid 5 homolog 2): Rhbdf2<tm1Mak>/Rhbdf2<tm1Mak> PMID:22246778
- Fibcd1 (fibrinogen C domain containing 1): Fibcd1<tm1Spte>/Fibcd1<tm1Spte> PMID:34937773
- Cd1 (CD1 antigen complex): Cd1<tm1Gru>/Cd1<tm1Gru> PMID:12626572
- Ucp2 (uncoupling protein 2 (mitochondrial, proton carrier)): Ucp2<tm1Rcq>/Ucp2<tm1Rcq> PMID:11101840

Further genes annotated to more specific terms (98):
Adgre5, Ank1, Antxr2, Apcs, Bpgm, carmelo, Casp12, Ccdc50, Ccdc88b, Ccr1, Cd14, Cd200r1, Cd274, Cd47, Ceacam1, Ctsg, Cxcl5, Cxcr2, Cxcr3, Cyld, Dpp4, Elane, Fcmr, Fgl2, Fut2b,
Gpr108, Gucy2c, Havcr2, Hectd3, Icam1, Ifi35, Ifng, Igdcc4, Il13, Il15, Il1b, Il6ra, Jak3, Jchain, Kctd9, Khsrp, Klrk1, Lsm3, Marchf5, Mmp9, Mrc1, Mycl, N4bp1, Ncr1, Nfkb1,
Nfkbib, Nkg7, Nmi, Oasl1, Olah, Otud3, Otud7b, Peli3, Pglyrp2, Pias1, Pilrb1, Pklr, Pla2g2d, Pla2g7, Plekha7, Plekhm2, Ptpn6, Rag2, Rnf115, Rnf122, Rnf123, Rnf144b, Rtp4, S100a9, Sdc1,
Slc38a8, Socs1, Spp1, Sros1, Tap1, Terf2ip, Tlr2, Tlr3, Tmprss2, Tnfrsf10b, Tnfsf10, Trim13, Trim25, Trim29, Trim40, Ube2s, Uggt1, Usp15, Usp21, Usp49, Vtcn1, Ythdf3, Zfyve1

Identifier: MP:0009786
Synonyms: decreased sensitivity to infection induced morbidity/mortality; increased resistance to infection induced morbidity/mortality
Parent terms: is a decreased susceptibility to infection; is a abnormal susceptibility to infection induced morbidity/mortality
Child terms with annotated genes: decreased susceptibility to bacterial infection induced morbidity/mortality (43); decreased susceptibility to viral infection induced morbidity/mortality (43); decreased susceptibility to parasitic infection induced morbidity/mortality (16)
